Disease: juvenile hyaline fibromatosis
Species: Homo sapiens
Database: GenCC gene-disease validity submissions
Identifier: MONDO:0016071

Genes (1):
- ANTXR2 (ANTXR cell adhesion molecule 2): supportive (autosomal recessive, Orphanet) PMID:14508707; definitive (autosomal recessive, G2P) PMID:12973667 PMID:14508707
